magnesium ion transmembrane transporter activity
Candida dubliniensis CD36, Gene Ontology annotations

Enables the transfer of magnesium (Mg) ions from one side of a membrane to the other.

Identifier: GO:0015095
Parent terms: is a metal ion transmembrane transporter activity
Aspect: molecular function
Evidence codes: IEA electronic annotation

Genes annotated directly (3):
- ALR1 (Mg(2+) transporter): enables, IEA
- CD36_19320 (uncharacterized protein): enables, IEA
- CD36_24640 (uncharacterized protein): enables, IEA
